Organism: Drosophila melanogaster
Source: FlyEnrichr library GO Biological Process GeneRIF Predicted zscore
Set type: genes predicted for the term from their co-expression with genes already linked to it

Genes (30):
Cbp80, Inx3, sinu, Chro, dx, mew, Inx2, zip, ihog, bowl, Top2, Tudor-SN, Polr2A, ed, tkv, dlp, wg, pzg, Gli, l(2)gl, CtBP, Rok, Mi-2, shg, Tollo,
ec, klar, ci, pod1, N

Gene list: embryonic hindgut morphogenesis (GO:0048619)
